Organism: Homo sapiens
Source: Harmonizome dataset HMDB Metabolites of Enzymes
Set type: metabolite
Association: protein-metabolite associations by manual literature curation
Measurement: association by literature curation

Genes (34):
- APOA1 (apolipoprotein A1)
- APOA4 (apolipoprotein A4)
- APOA5 (apolipoprotein A5)
- APOB (apolipoprotein B)
- APOC3 (apolipoprotein C3)
- APOE (apolipoprotein E)
- CD36 (CD36 molecule (CD36 blood group))
- CEL (carboxyl ester lipase)
- CES1 (carboxylesterase 1)
- CETP (cholesteryl ester transfer protein)
- CPT1A (carnitine palmitoyltransferase 1A)
- CPT1B (carnitine palmitoyltransferase 1B)
- CPT2 (carnitine palmitoyltransferase 2)
- DGAT1 (diacylglycerol O-acyltransferase 1)
- DGAT2 (diacylglycerol O-acyltransferase 2)
- LIPA (lipase A, lysosomal acid type)
- LIPC (lipase C, hepatic type)
- LIPE (lipase E, hormone sensitive type)
- LIPF (lipase F, gastric type)
- LIPG (lipase G, endothelial type)
- LPL (lipoprotein lipase)
- MGLL (monoglyceride lipase)
- MOGAT1 (monoacylglycerol O-acyltransferase 1)
- MOGAT2 (monoacylglycerol O-acyltransferase 2)
- MOGAT3 (monoacylglycerol O-acyltransferase 3)
- MTTP (microsomal triglyceride transfer protein)
- P4HB (prolyl 4-hydroxylase subunit beta)
- PLB1 (phospholipase B1)
- PNLIP (pancreatic lipase)
- PNLIPRP1 (pancreatic lipase related protein 1)
- PNLIPRP2 (pancreatic lipase related protein 2 (gene/pseudogene))
- PNPLA3 (patatin like domain 3, 1-acylglycerol-3-phosphate O-acyltransferase)
- PNPLA4 (patatin like domain 4, phospholipase and triacylglycerol lipase)
- SLC27A1 (solute carrier family 27 member 1)

Gene list: TG(18:2(9Z,12Z)/14:1(9Z)/22:5(4Z,7Z,10Z,13Z,16Z))
Link: http://www.hmdb.ca/metabolites/HMDB52508
